Relations of Homo sapiens MOB2 in MSigDB transcription factor motif sets, through Pathway Commons

MOB2 has its expression controlled by ESRRA; REPIN1; SF1; SREBF1.